Gene set: Isotretinoin
Species: Homo sapiens
Database: Enrichr library MAGMA Drugs and Diseases
Set type: genes mapped to variants associated with a trait
Resource: https://github.com/nybell/drugsets/tree/main/DATA/GENESETS

Genes (11):
AR, BCL2, CA3, CYP3A5, LPL, RARA, RARB, RARG, TG, THRB, VDR
